microRNA set: oocyte differentiation (GO:0009994)
Species: Mus musculus
Database: miEAA, GO Annotations indirect mature

microRNAs (8):
- mmu-miR-3113-5p
- mmu-miR-1896
- mmu-miR-3076-5p
- mmu-miR-3085-3p
- mmu-miR-3470a
- mmu-miR-3064-5p
- mmu-miR-3087-3p
- mmu-miR-501-5p
